# SLCO2A1

Organism: Homo sapiens
Source: miEAA, miRTarBase mature

microRNAs (1):
hsa-miR-181a-5p
